Organism: Homo sapiens
Source: Harmonizome dataset GO Biological Process Annotations
Set type: biological process
Association: gene-biological process associations from curated gene annotations
Measurement: association by literature curation

Genes (16):
DEDD2, DIS3, DIS3L, DIS3L2, DROSHA, ERN2, EXOSC10, EXOSC2, EXOSC3, EXOSC9, LIN28A, LIN28B, NUDT16, POP1, TUT4, XRN1

Set: ncrna catabolic process
The chemical reactions and pathways resulting in the breakdown of non-coding RNA transcripts (ncRNAs). Includes the breakdown of cryptic unstable transcripts (CUTs). (Gene Ontology, GO_0034661)
Link: http://amigo.geneontology.org/amigo/term/GO:0034661
